Organism: Homo sapiens
Source: Enrichr library Virus-Host PPI P-HIPSTer 2020
Set type: human proteins that interact, or are predicted to interact, with a virus or viral protein
Resource: http://phipster.org/

Genes (47):
AP2A1, APP, ATM, B2M, BAG3, BRCA1, CD8A, CDK2, CSNK2A1, CTNNB1, CUL1, EGFR, ELAVL1, EP300, ESR1, EZR, FN1, GRB2, GSK3B, HSPA4, HSPA8, ICAM1, LILRB1, MYBPC2, NPM1,
RB1, RBL1, SFN, SIRT1, SQSTM1, SRC, STAT1, STAT3, SUMO2, TERF2, TP53, TRIB3, TTN, UBC, VARS1, VCAM1, YWHAB, YWHAE, YWHAG, YWHAH, YWHAQ, YWHAZ

Gene list: Salivirus A full_polyprotein 1..2370
